# DNA binding domain binding

Organism: Homo sapiens
Source: Gene Ontology annotations
Aspect: molecular function
Evidence codes: IDA direct assay; IPI physical interaction

Binding to a protein's DNA binding domain (DBD).

Genes annotated directly (4):
- ARMC10 (armadillo repeat containing 10): enables, IDA (has input TP53) PMID:17904127
- PPARG (peroxisome proliferator activated receptor gamma): enables, IDA (has input RXRA; has input PPARG) PMID:19043829
- PROX1 (prospero homeobox 1): enables, IPI with NR5A2 PMID:15205472
- RXRA (retinoid X receptor alpha): enables, IDA (has input PPARG) PMID:19043829

Identifier: GO:0050692
Synonyms: DBD binding
Parent terms: is a protein domain specific binding
